# PC-12_cell

Organism: Homo sapiens
Source: Enrichr library Jensen TISSUES
Set type: genes or proteins expressed in a tissue or cell type
Resource: http://tissues.jensenlab.org/

Genes (29):
GRB2, SYT4, PLCG1, MAPK14, CASP9, ANXA5, CRK, SHC1, RAB27A, FRS2, SYN1, RAF1, HSPA5, MAPK9, PTK2B, SYT7, BCL2L1, MAPT, FEZ1, NEUROD6, CASP12, NFE2L2, PSEN1, CDC42, RAB35,
PARP1, CDK5, HTT, SH2B1
